microRNA set: SPCS2
Species: Homo sapiens
Database: miEAA, NPInter mature

microRNAs (23):
- hsa-miR-330-3p
- hsa-miR-548f-3p
- hsa-miR-421
- hsa-miR-7-2-3p
- hsa-miR-586
- hsa-miR-570-3p
- hsa-miR-659-3p
- hsa-miR-379-3p
- hsa-miR-124-3p
- hsa-miR-194-5p
- hsa-miR-506-3p
- hsa-miR-3163
- hsa-miR-548a-3p
- hsa-miR-411-3p
- hsa-miR-509-3p
- hsa-miR-365a-3p
- hsa-miR-7-1-3p
- hsa-miR-548p
- hsa-miR-548e-3p
- hsa-miR-103a-2-5p
- hsa-miR-551b-3p
- hsa-miR-4269
- hsa-miR-338-3p
